RBBP7
Homo sapiens, miEAA, NPInter mature

microRNAs (123):
hsa-miR-24-1-5p, hsa-miR-155-3p, hsa-miR-4262, hsa-miR-302d-3p, hsa-miR-370-3p, hsa-miR-4310, hsa-miR-1206, hsa-miR-4272, hsa-miR-6893-3p, hsa-miR-18b-3p, hsa-miR-3137, hsa-miR-302b-3p, hsa-miR-4286, hsa-miR-1305, hsa-miR-375-3p, hsa-miR-20b-3p, hsa-miR-181c-3p, hsa-miR-942-5p, hsa-miR-221-3p, hsa-miR-1179, hsa-miR-299-3p, hsa-miR-502-5p, hsa-miR-425-5p, hsa-miR-372-3p, hsa-miR-222-3p,
hsa-miR-4261, hsa-miR-1224-3p, hsa-miR-335-3p, hsa-miR-548c-3p, hsa-miR-885-3p, hsa-miR-338-3p, hsa-miR-4291, hsa-miR-10b-3p, hsa-miR-449c-3p, hsa-miR-302e, hsa-miR-330-3p, hsa-miR-187-3p, hsa-miR-379-3p, hsa-miR-520b-3p, hsa-miR-30b-3p, hsa-miR-320c, hsa-miR-494-3p, hsa-miR-20a-3p, hsa-miR-199b-5p, hsa-miR-24-2-5p, hsa-miR-421, hsa-miR-29b-2-5p, hsa-miR-532-3p, hsa-miR-16-2-3p, hsa-miR-181d-5p,
hsa-miR-578, hsa-miR-302c-3p, hsa-miR-196a-3p, hsa-miR-1283, hsa-miR-1236-3p, hsa-miR-652-3p, hsa-miR-877-3p, hsa-miR-664a-3p, hsa-miR-643, hsa-miR-320b, hsa-miR-519d-3p, hsa-miR-95-3p, hsa-miR-181a-2-3p, hsa-miR-567, hsa-miR-139-3p, hsa-miR-526b-3p, hsa-miR-340-5p, hsa-miR-320d, hsa-miR-487b-3p, hsa-miR-224-3p, hsa-miR-4429, hsa-miR-195-3p, hsa-miR-133b, hsa-miR-5590-3p, hsa-miR-219a-5p,
hsa-miR-520c-3p, hsa-miR-106a-3p, hsa-miR-130b-3p, hsa-miR-144-3p, hsa-miR-181b-5p, hsa-miR-93-3p, hsa-miR-4299, hsa-miR-3143, hsa-miR-17-3p, hsa-miR-770-5p, hsa-miR-7-2-3p, hsa-miR-2117, hsa-miR-142-3p, hsa-miR-217-5p, hsa-miR-520d-3p, hsa-miR-665, hsa-miR-101-3p, hsa-miR-1185-5p, hsa-miR-302a-3p, hsa-miR-624-3p, hsa-miR-489-3p, hsa-miR-3163, hsa-miR-212-5p, hsa-miR-625-3p, hsa-miR-505-3p,
hsa-miR-22-3p, hsa-miR-384, hsa-miR-522-3p, hsa-miR-1284, hsa-miR-4782-5p, hsa-miR-3146, hsa-miR-199a-5p, hsa-miR-132-3p, hsa-miR-520a-3p, hsa-miR-186-3p, hsa-miR-520e-3p, hsa-miR-203a-3p, hsa-miR-181a-3p, hsa-miR-141-3p, hsa-miR-501-3p, hsa-miR-10a-3p, hsa-miR-548v, hsa-miR-4257, hsa-miR-373-3p, hsa-miR-551b-3p, hsa-miR-543, hsa-miR-30e-3p, hsa-miR-106b-3p
